Organism: Homo sapiens
Source: Harmonizome dataset GO Cellular Component Annotations 2015
Set type: cellular component

Genes (10):
LAMA1 LAMA2 LAMA3 LAMA4 LAMA5 LAMB1 LAMB2 LAMB3 LAMC1 LAMC2

Gene set: laminin complex
A large, extracellular glycoprotein complex composed of three different polypeptide chains, alpha, beta and gamma. Provides an integral part of the structural scaffolding of basement membranes. (Gene Ontology, GO_0043256)
Link: http://amigo.geneontology.org/amigo/term/GO:0043256
